axonal fasciculation
Danio rerio, Gene Ontology annotations

The collection of axons into a bundle of rods, known as a fascicle.

Identifier: GO:0007413
Parent terms: is a neuron recognition; is a neuron projection fasciculation; part of axon development
Child terms with annotated genes: fasciculation of sensory neuron axon (2); fasciculation of motor neuron axon (1)
Aspect: biological process
Evidence codes: IBA biological aspect of ancestor; IMP mutant phenotype; ISS sequence or structural similarity

Genes annotated directly (9):
- cdh2 (cadherin 2, type 1, N-cadherin (neuronal)): acts upstream of or within, IMP PMID:15108318
- crtac1a (cartilage acidic protein 1a): involved in, IBA
- crtac1b (cartilage acidic protein 1b): involved in, IBA
- efna5b (ephrin A5b): involved in, ISS
- ephb3a (eph receptor B3a): involved in, ISS
- erbb3b (erb-b2 receptor tyrosine kinase 3b): acts upstream of or within, IMP PMID:16875686
- neurog1 (neurogenin 1): acts upstream of or within, IMP PMID:21965609
- sema3d (sema domain, immunoglobulin domain (Ig), short basic domain, secreted, (semaphorin) 3D): acts upstream of or within, IMP PMID:15456815
- tncb (tenascin Cb): acts upstream of or within, IMP PMID:16110513

Further genes annotated to more specific terms (2):
anos1a ek1
